# Familial Myoclonus

Organism: Homo sapiens
Source: Rat Genome Database disease ontology annotations
Evidence codes: IAGP association of genotype and phenotype

This inherited disease involves involuntary shock-like contractions, irregular in rhythm and amplitude, followed by relaxation, of a muscle or a group of muscles. This condition may be a feature of some central nervous system diseases.

Genes annotated directly (1):
- NOL3 (nucleolar protein 3): IAGP from ClinVar PMID:25741868

Further genes annotated to more specific terms (1):
SCN8A

Identifier: DOID:9009336
Synonyms: MYOCLONUS, FAMILIAL
Parent terms: is a Myoclonus
Child terms with annotated genes: Familial Myoclonus 2 (1); Familial Myoclonus 1 (1)
